Set: sirt3
Organism: Homo sapiens
Source: Harmonizome dataset GeneRIF Biological Term Annotations
Set type: biological term
Association: gene-biological term associations from literature-supported statements describing functions of genes
Measurement: association by literature curation
sirtuin 3. This gene encodes a member of the sirtuin family of proteins, homologs to the yeast Sir2 protein. Members of the sirtuin family are characterized by a sirtuin core domain and grouped into four classes. The functions of human sirtuins have not yet been determined; however, yeast sirtuin proteins are known to regulate epigenetic gene silencing and suppress recombination of rDNA. Studies suggest that the human sirtuins may function as intracellular regulatory proteins with mono-ADP-ribosyltransferase activity. The protein encoded by this gene is included in class I of the sirtuin family. Two alternatively spliced transcript variants that encode different proteins have been described for this gene. [provided by RefSeq, Jul 2008] (NCBI Entrez Gene Database, 23410)

Genes (25):
- ACADL (acyl-CoA dehydrogenase long chain)
- ACAT1 (acetyl-CoA acetyltransferase 1)
- ALDH2 (aldehyde dehydrogenase 2 family member)
- ATP5PO (ATP synthase peripheral stalk subunit OSCP)
- BLOC1S1 (biogenesis of lysosomal organelles complex 1 subunit 1)
- FOXO1 (forkhead box O1)
- FOXO3 (forkhead box O3)
- GLUD1 (glutamate dehydrogenase 1)
- HIF1A (hypoxia inducible factor 1 subunit alpha)
- IDH2 (isocitrate dehydrogenase (NADP(+)) 2)
- MDM2 (MDM2 proto-oncogene)
- NAMPT (nicotinamide phosphoribosyltransferase)
- NOS3 (nitric oxide synthase 3)
- OGG1 (8-oxoguanine DNA glycosylase)
- PDP1 (pyruvate dehydrogenase phosphatase catalytic subunit 1)
- PPARGC1A (PPARG coactivator 1 alpha)
- PSMD13 (proteasome 26S subunit, non-ATPase 13)
- RIPK1 (receptor interacting serine/threonine kinase 1)
- SIRT1 (sirtuin 1)
- SIRT3 (sirtuin 3)
- SIRT5 (sirtuin 5)
- SIRT6 (sirtuin 6)
- SOD2 (superoxide dismutase 2)
- TP53 (tumor protein p53)
- UCP1 (uncoupling protein 1)
